GO term: cellular response to stress
Species: Xenopus tropicalis
Database: Gene Ontology annotations
Description: Any process that results in a change in state or activity of a cell (in terms of movement, secretion, enzyme production, gene expression, etc.) as a result of a stimulus indicating the organism is under stress. The stress is usually, but not necessarily, exogenous (e.g. temperature, humidity, ionizing radiation).
Identifier: GO:0033554
Parent terms: is a response to stress; is a cellular response to stimulus
Child terms with annotated genes: DNA damage response (388); cellular response to starvation (53); stress-activated protein kinase signaling cascade (2); neuron projection regeneration (1); cellular response to heat (10); response to endoplasmic reticulum stress (94); cellular response to topologically incorrect protein (38); DNA protection (2); regulation of translation in response to stress (3); cellular response to chemical stress (40); cellular response to cold (1); cellular response to hypoxia (7); cellular response to sterol depletion (6); cellular senescence (2); integrated stress response signaling (5); GDF15-GFRAL signaling pathway (1)
Aspect: biological process
Further genes annotated only to more specific terms: 600
Evidence codes: IEA electronic annotation

Genes annotated directly: acts upstream of or within, IEA (11):
gpx8, bid, kat5, gpx7, stub1, map2k4, derl1, bax, vcp, rwdd3, derl2
